Gene set: NF1 copy number variation syndrome
Species: Homo sapiens
Database: Harmonizome dataset WikiPathways Pathways 2024
Link: https://www.wikipathways.org/pathways/WP5366.html
Set type: pathway
Association: protein-pathway associations from curated pathways
Measurement: association by literature curation

Genes (104):
E2F6, H4C5, DNMT1, CRLF3, METAP2, INPP5A, EIF3A, LIMK1, EXOC4, SDC2, H3C7, H4C3, H3C6, MAVS, SOS1, CFL1, H3C1, JARID2, POLRMT, H3C2, ROCK2, H3C14, H3C10, CCNE1, MAP3K2,
H3C3, EXOC8, H4C13, RFC3, MCL1, MAPK1, MAP3K1, EXOC2, IFNB1, TUBB, OMG, RFC2, H3C13, UTP6, EVI2A, RHOA, H4C15, MAPK3, RAD9A, RBBP7, NF1, H4C2, NGF, EXOC3, SUZ12,
EVI2B, RAD51, HOXA9, H4C1, H3C12, H4C9, RTN4R, EXOC7, H3C11, SYN1, EED, RFC5, RAB11FIP4, EXOC6, PER1, MYT1, H4C11, RFC4, COPRS, RAB11A, EGF, RNF135, H3C8, H4C12, ATR,
USP1, H4C4, TEFM, BCL2, ATAD5, HOXA1, EVL, RAF1, EXOC5, CRY1, H4C16, PCNA, EGFR, CCNE2, H3C15, PRMT5, EXOC1, H3C4, WDR48, EZH1, CCNA2, H4C6, RIGI, SUPT5H, ARF6,
H4C14, H4C8, NGFR, ADAP2
